# Klf3 (Kruppel-like transcription factor 3 (basic)) (part 3 of 4)

Organism: Mus musculus
Source: UniBind robust binding sites
Method: ChIP-seq peaks with a well-placed motif match, within 1000 bases of a transcription start site; from most of the collection's experiments

Genes with a site, most supported first, continued:
Tdrp, Erich1, ENSMUSG00000074461, Cln8, Arhgef10, Mcph1, 6820431F20Rik, Atp7b, Alg11, Ckap2, Plat, Gpat4, ENSMUSG00000103925, Gins4, Adam9, Tm2d2, ENSMUSG00000110148, Plekha2, Letm2, ENSMUSG00000043794, Ddhd2, Gm17484, Lsm1, Bag4, Rnf170,
Hook3, Gm45692, Thap1, Zfp703, Erlin2, Adgra2, Rab11fip1, Eif4ebp1, Wrn, Purg, Ppp2cb, Gsr, Gtf2e2, ENSMUSG00000049476, Dctn6, Saraf, ENSMUSG00000110015, Tnks, ENSMUSG00000054247, Eri1, Mfhas1, Dlc1, Tusc3, Zdhhc2, Vps37a,
Cnot7, Pcm1, Fat1, ENSMUSG00000110409, Ccdc110, Lrp2bp, Ankrd37, Snx25, Gm15634, Acsl1, Cenpu, Casp3, Primpol, Irf2, Gm16675, Rwdd4a, Trappc11, Ing2, ENSMUSG00000074357, Cdkn2aip, E030037K01Rik, Wwc2, Dctd, Neil3, Spcs3,
Wdr17, Sap30, Hmgb2, Hpf1, Clcn3, ENSMUSG00000045746, Nek1, Sh3rf1, Msmo1, Naf1, Nat2, Atp6v1b2, Slc18a1, Zfp868, Zfp963, Gm20422, Atp13a1, Gmip, Lpar2, Pbx4, Yjefn3, Gatad2a, Sugp1, Mau2, Nr2c2ap,
Borcs8, Rfxank, ENSMUSG00000079033, Slc25a42, Armc6, Sugp2, Homer3, Klhl26, Rex1bd, Uba52, Isyna1, Gm45546, Pgpep1, Lsm4, ENSMUSG00000080058, Rab3a, Ifi30, ENSMUSG00000110575, Mast3, Mir7240, Arrdc2, Map1s, Myo9b, Haus8, Use1,
Ocel1, Nr2f6, Babam1, Ushbp1, Ankle1, Abhd8, Dda1, Gtpbp3, Mvb12a, Tmem221, Slc27a1, Pgls, Colgalt1, Unc13a, Rab8a, Gm16091, Klf2, Eps15l1, Gm45779, Cherp, Slc35e1, ENSMUSG00000097000, Med26, Smim7, Tmem38a,
Large1, Tom1, Gm45822, Tmem184c, Lsm6, Mmaa, ENSMUSG00000097174, Gm8079, Otud4, Anapc10, Abce1, Usp38, Il15, Noazfp, Scoc, Tecr, Dnajb1, Gipc1, Mir1668, Asf1b, Gm10644, Prkaca, Samd1, Mir8111, Rfx1,
C330011M18Rik, Dcaf15, Brme1, Cc2d1a, Gm26887, Gm37352, Zswim4, Yju2b, Trmt1, Nacc1, G430095P16Rik, Nfix, Rad23a, Calr, ENSMUSG00000087685, Gcdh, Rnaseh2a, Prdx2, Thsd8, Trir, Tnpo2, Fbxw9, A230103J11Rik, Dhps, ENSMUSG00000110386,
Vps35, Orc6, Gpt2, Itfg1, Phkb, Lonp2, Cnep1r1, Heatr3, ENSMUSG00000055968, Mir7071, Adcy7, Cyld, Gm45640, Rbl2, Aktip, Rpgrip1l, Fto, Irx3, ENSMUSG00000046413, Crnde, Irx5, Nup93, Herpud1, Gm15890, Cpne2,
Arl2bp, Dok4, Ccdc102a, Adgrg1, Usb1, Zfp319, Cfap20, Csnk2a2, Gins3, Ndrg4, Cnot1, 4930513N10Rik, Slc38a7, Got2, Cklf, Cmtm3, Cmtm4, Pdp2, Ciao2b, Cbfb, B3gnt9, Tradd, Fbxl8, Hsf4, Matcap1,
ENSMUSG00000110611, Elmo3, Tmem208, Fbxl9, Fhod1, Slc9a5, Zdhhc1, ENSMUSG00000104168, Ctcf, Gfod2, Cenpt, Slc12a4, Nfatc3, Pla2g15, Slc7a6os, Prmt7, Zfp90, Tango6, Sntb2, Nfat5, Wwp2, Ist1, Zfp821, Atxn1l, Ap1g1,
Phlpp2, Gm17344, Vac14, Mtss2, ENSMUSG00000090039, St3gal2, ENSMUSG00000084808, Glg1, Mlkl, Wdr59, Bcar1, Tmem170, Mon1b, Wwox, Cmc2, Cenpn, 1700030J22Rik, Gcsh, Gan, Plcg2, Mphosph6, ENSMUSG00000074065, Hsbp1, Mbtps1, Dnaaf1,
Hsdl1, Klhl36, 6430548M08Rik, A330074K22Rik, Gse1, 1700016A09Rik, Gins2, ENSMUSG00000097773, Cox4i1, Emc8, Gm27021, Map1lc3b, Zcchc14, Slc7a5, ENSMUSG00000074052, Zfpm1, Zc3h18, Snai3, Rnf166, Ctu2, Piezo1, Cdt1, Aprt, Spg7, Rpl13,
ENSMUSG00000064450, Cdk10, Vps9d1, Zfp276, Tubb3, Afg3l1, Drc4, Rab4a, Ccsap, Nup133, Gm45890, Abcb10, Taf5l, Pgbd5, Cog2, Arv1, Ttc13, Sprtn, Exoc8, Sipa1l2, Pcnx2, Coa6, Irf2bp2, Rbm34, Pard3,
Itgb1, Kbtbd3, Aasdhppt, Msantd4, Tmem123, Birc3, Yap1, Gm45494, Ccdc82, Cep57, Fam76b, Sesn3, Endod1, Mre11a, Ankrd49, Vstm5, Bkgd, Taf1d, Smco4, Zfp558, Zfp26, Zfp266, Zfp846, Fbxl12, Ubl5,
Dnmt1, Icam5, Mir1900, Gm47079, Tyk2, Cdc37, Pde4a, ENSMUSG00000097439, Atg4d, Kri1, Slc44a2, Gm39302, ENSMUSG00000110915, Qtrt1, Gm16853, Dnm2, Tmed1, Carm1, Ldlr, ENSMUSG00000097155, Kank2, Dock6, Rab3d, Ccdc159, Tmem205,
Prkcsh, Odad3, Elof1, ENSMUSG00000111856, Zfp809, Anln, Rp9, Bbs9, Tbx20, Herpud2, Gm29642, Septin7, Acad8, Thyn1, Igsf9b, ENSMUSG00000111673, Aplp2, Prdm10, 4930517E14Rik, Ets1, Gm27165, Dcps, Rpusd4, Sir2l1, Hyls1,
Pate2, Stt3a, Gm26787, Ei24, Tmem218, Robo3, Siae, Spa17, Tbrg1, Vwa5a, AW551984, Zfp202, ENSMUSG00000111504, Hspa8, Gm48710, Mir100hg, ENSMUSG00000111462, Gm48814, ENSMUSG00000111511, Oaf, Gm30373, Usp2, Rnf26, Gm26737, Gm49380,
Cbl, Hinfp, C2cd2l, H2ax, ENSMUSG00000105072, Gm48853, Hmbs, Vps11, Rps25, Trappc4, Cenatac, Gm47204, Bcl9l, Phldb1, Arcn1, Ift46, Kmt2a, ENSMUSG00000110773, Atp5mg, Ube4a, Pafah1b2, Zpr1, Bud13, Rexo2, Usp28,
Pih1d2, Nkapd1, Dixdc1, Cryab, Hspb2, Fdxacb1, Cfap68, Alg9, Ppp2r1b, Sik2, Layn, Fdx1, Rdx, Acat1, Tnfaip8l3, Nrg4, Etfa, Scaper, Gm7435, Rcn2, Gm47175, Snupn, Sin3a, Commd4, Cox5a,
Fam219b, ENSMUSG00000097445, Scamp2, Csk, Edc3, Clk3, Arid3b, Pml, Stoml1, Loxl1, Arih1, Pkm, Myo9a, Senp8, Lrrc49, Uaca, Glce, Mir5133, Calml4, Pias1, Smad3, Gm36033, Smad6, Lctl, Rpl4,
Zwilch, Snapc5, Dennd4a, Ints14, Dpp8, ENSMUSG00000095738, Plekho2, Pif1, Rbpms2, Oaz2, Trip4, Csnk1g1, Ppib, Snx1, Herc1, Rab8b, Rps27l, Lactb, Tpm1, Anxa2, Mir3109, Bnip2, Gm28731, Gtf2a2, Rnf111,
Sltm, Adam10, Gm47268, Cgnl1, Gm38111, Ccpg1, Pierce2, Pigb, Pigbos1, Myo5a, Mapk6, 4933433G15Rik, Leo1, Tmod3, Gclc, Eef1a1, Slc17a5, Cd109, ENSMUSG00000091147, Cox7a2, Cdc50a, 4930429F24Rik, Irak1bp1, Phip, Sh3bgrl2,
Tpbg, Cyb5r4, Tbx18, Gm28231, Snx14, Syncrip, Tmed3, Ankrd34c, Morf4l1, Adamts7, Tbc1d2b, Plod2, B430319G15Rik, Dipk2a, Gm16262, U2surp, Gm28424, Pcolce2, Gm16127, Atr, 1700065D16Rik, Xrn1, ENSMUSG00000097777, Atp1b3, Rnf7,
Spsb4, Nmnat3, Copb2, ENSMUSG00000051074, Faim, Pik3cb, Armc8, Nck1, Pccb, Msl2, Ppp2r3a, Amotl2, Gm36958, Rab6b, Topbp1, Cdv3, Nphp3, Gm33054, Dnajc13, Gm37563, Nudt16, Aste1, Nek11, Twf2, Dusp7,
Rpl29, Acy1, Abhd14b, Pcbp4, Tex264, Mapkapk3, Cish, Gm17040, Nprl2, Cyb561d2, Rassf1, ENSMUSG00000102300, Tusc2, Hyal2, Gm9917, Hyal3, Naa80, Ifrd2, Gm16343, ENSMUSG00000102324, Rbm6, Mon1a, Traip, Ip6k1, 4930535L15Rik,
Amigo3, 4930447F24Rik, Dag1, Nicn1, Gm37401, Usp4, Klhdc8b, Ccdc71, Usp19, Qars1, Qrich1, Impdh2, Ndufaf3, ENSMUSG00000103103, Slc25a20, Gm24259, Ip6k2, Gm23034, Nckipsd, Celsr3, Pfkfb4, Gm38004, Shisa5, Trex1, Cdc25a,
Map4, Smarcc1, Elp6, Scap, Ptpn23, Kif9, Klhl18, Nradd, Lrrfip2, Pdcd6ip, Clasp2, Ubp1, Crtap, Glb1, Tmppe, Cnot10, Dync1li1, Cmtm6, Gpd1l, Osbpl10, Stt3b, Tgfbr2, Gm31410, Rbms3, Gm17396,
Azi2, Cmc1, Gm17399, Gm33460, Vill, Oxsr1, Acaa1a, Wdr48, Gm2449, Csrnp1, ENSMUSG00000111639, Slc25a38, Rpsa, Ctnnb1, Sec22c, Ss18l2, Higd1a, ENSMUSG00000111079, Pomgnt2, ENSMUSG00000111873, Snrk, Ano10, Abhd5, Gm47159, Tmem158,
Lztfl1, Gm17020, Shroom4, Usp27x, Gm14379, Plp2, Praf2, Otud5, Pqbp1, Timm17b, Suv39h1, Rbm3, Rbm3os, Ebp, Ftsj1, Mid1ip1, Atp6ap2, 1810030O07Rik, 5730405O15Rik, Maoa, Fundc1, Kdm6a, Gm14636, Ndufb11, Rbm10,
Uba1, Cdk16, Uxt, A230072C01Rik, Wdr44, Dock11, Pgrmc1, Nkrf, Upf3b, Nkap, Ndufa1, Rnf113a1, Lamp2, Thoc2, Xiap, Xpnpep2, Zdhhc9, Enox2, Gpc4, Hprt1, ENSMUSG00000087365, Zfp449, Htatsf1, Atp11c, Fmr1,
ENSMUSG00000098736, Eola1, Cd99l2, Bgn, Bcap31, Abcd1, L1cam, Mecp2, Flna, Rpl10, Dnase1l1, Tafazzin, Atp6ap1, Gdi1, Plxna3, ENSMUSG00000015290, Ikbkg, G6pdx, F8, Fundc2, Tab3, Pola1, Pcyt1b, Klhl15, Maged1,
Amer1, Msn, Yipf6, Eda, Zmym3, ENSMUSG00000098262, Rlim, Pbdc1, Magee1, Magt1, Pgk1, Apool, Cenpi, Timm8a1, Armcx1, Armcx2, Zmat1, Gprasp1, Armcx5, Tceal8, Morf4l2, BC065397, Slc25a53, Pwwp3b, Tbc1d8b,
Prps1, Tsc22d3, Tmem164, Pak3, Amot, Apex2, Fam120c, Phf8, Hsd17b10, Rragb, Klf8, Ubqln2, Sat1, Acot9, Prdx4, Sms, Rps6ka3, Bclaf3, Sh3kbp1, Pdha1, Phka2, Cdkl5, Nhs, Rbbp7, Mir3473a,
Siah1b, Pir, Gemin8, Tceanc, Gm1720, Tmsb4x, Tcea1, Rgs20, Rb1cc1, ENSMUSG00000090031, ENSMUSG00000102706, Pcmtd1, ENSMUSG00000097797, Snhg6, Cops5, Cspp1, Slco5a1, Rdh10, Gm28095, Stau2, Tmem70, Ly96, Jph1, Mcm3, Gm20587,
Paqr8, 6720483E21Rik, Tram2, Gm28287, Gm7094, ENSMUSG00000099343, Smap1, Sdhaf4, ENSMUSG00000102495, Fam135a, Gm37580, Ptp4a1, Bag2, Ptpn18, Arhgef4, Smim39, Uggt1, Kansl3, Sema4c, Cox5b, Vwa3b, Mgat4a, Mrpl30, Mitd1, Aff3,
Tbc1d8, Mrps9, ENSMUSG00000041878, Tgfbrap1, AI597479, Fhl2, Nck2, Uxs1, Tex30, Poglut2, Bivm, Col5a2, Slc39a10, Tmeff2, Gm31812, Inpp1, Ormdl1, Pms1, Gm28778, Hecw2, Ccdc150, Gtf3c3, Ankrd44, Sf3b1, Plcl1,
Aox1, Aox3, Bzw1, Ndufb3, Hycc2, Gm20257, Gm37760, Fam117b, Pard3b, ENSMUSG00000100811, Klf7, ENSMUSG00000102140, ENSMUSG00000094655, ENSMUSG00000094050, Tmem169, Pecr, Tns1, Rufy4, Ttll4, ENSMUSG00000099204, Glb1l, Stk16, Tuba4a, Ptprn, Speg,
Obsl1, Inha, Epha4, Gm28386, Pax3, Rnf228, Ap1s3, Itm2c, Psmd1, Ptma, Pde6d, Cops7b, Dis3l2, Efhd1, Efhd1os, Sh3bp4, Agap1, Ackr3, Gm28199, Klhl30, Erfe, Ilkap, Hes6, Twist2, Gm29100,
Rnpepl1, 5033417F24Rik, Capn10, Mterf4, Gm28535, Stk25, Gm28536, Dtymk, Fam174a, Macir, Gm53038, Pam, Tnfrsf11a, Phlpp1, Gm20753, Bcl2, Serpinb5, Serpinb10, Serpinb8, Tsn, Gm26080, Tfcp2l1, Gli2, Inhbb, Tmem177,
Cfap221, Tmem37, Steap3, Insig2, Gm37174, ENSMUSG00000101791, Nckap5, Zranb3, R3hdm1, Ubxn4, Pfkfb2, Gm29427, Yod1, Dyrk3, Eif2d, Ikbke, Slc45a3, Gm29103, Slc60a1, F730311O21Rik, Rbbp5, 6030442K20Rik, Pik3c2b, Gm37368, Atp2b4,
Adipor1, Platr1, Elf3, Rnpep, Timm17a, Tmem9, Kif21b, Gm15850, Inava, Zfp281, Platr23, ENSMUSG00000097448, Gm4258, Gm37101, Nek7, Lhx9, 2310009B15Rik, Dennd1b, Gm37045, Aspm, Cfh, Rgs2, Ptgs2, Ptgs2os, Rnf2,
Edem3, 2810414N06Rik, Tsen15, Gm15479, Arpc5, Rgl1, Dhx9, Rnasel, C230024C17Rik, Glul, Teddm2, Mir8114, Gm9530, Ier5, Mr1, Stx6, BC034090, Xpr1, Lhx4, Qsox1, Cep350, ENSMUSG00000102833, Axdnd1, Gm37648, Tor3a,
Ralgps2, ENSMUSG00000101905, ENSMUSG00000049881, Rasal2, Cop1, 4930523C07Rik, ENSMUSG00000104111, Cacybp, 4933417C20Rik, Gm22489, Gm37634, Prdx6, Mettl13, Scyl3, Slc19a2, Nme7, Blzf1, Atp1b1, Tmco1, ENSMUSG00000095752, Pbx1, Nos1ap, Olfml2b, ENSMUSG00000053925, Usp21,
Vangl2, Ncstn, Copa, Dcaf8, Igsf8, Pigm, Gm37145, Dusp23, Exo1, Akt3, Desi2, Drc8, Kif26b, Sccpdh, Psen2, Gm31728, Itpkb, ENSMUSG00000055676, Parp1, Lin9, Ephx1, Cnih3, Lbr, Srp9, C130074G19Rik,
Mark1, Rab3gap2, Eprs1, ENSMUSG00000097261, Spata17, Gpatch2, Kctd3, Angel2, Vash2, Tatdn3, Nsl1, Batf3, Ppp2r5a, ENSMUSG00000097416, Traf5, Gm26879, Rcor3, Gm15867, A130010J15Rik, Plxna2, Cd46, ENSMUSG00000099208, Ppp1r14c, Rmnd1, Dcph1,
Tab2, Ust, Sash1, Epm2a, Utrn, Adat2, Pex3, Adgrg6, Txlnb, Gm20655, Nhsl1, Perp, Map3k5, Mtfr2, Hbs1l, Gm48386, Mir7663, Eya4, Slc18b1, Ccn2, Enpp1, Enpp3, Arg1, ENSMUSG00000112758, Ptprk,
Echdc1, ENSMUSG00000110830, Ncoa7, Rnf217, ENSMUSG00000111980, Frk, Marcks, Tube1, Fam229b, Traf3ip2, Gm16364, ENSMUSG00000111358, Rev3l, Slc60a2b, ENSMUSG00000097890, Wasf1, Mical1, Smpd2, Ppil6, Bend3, Cd24a, Crybg1, ENSMUSG00000075162, Prdm1, ENSMUSG00000110891,
Gm26016, Cep85l, Gm47641, Asf1a, Man1a, Gm16998, Hsf2, 4930467K11Rik, Sh3rf3, ENSMUSG00000055958, Mcu, ENSMUSG00000071280, Ddit4, Chst3, Vsir, Tbata, Gm47594, Ppa1, Aifm2, Supv3l1, 4930507D05Rik, Kifbp, ENSMUSG00000105203, Stox1, ENSMUSG00000088674,
Dna2, Rufy2, Reep3, Jmjd1c, Rtkn2, Arid5b, Ank3, Ccdc6, Fam13c, ENSMUSG00000037747, Tfam, Cisd1, Specc1l, Adora2a, Lrrc75b, Ddt, Gstt3, Gm20441, Gstt1, Gm48276, Slx9, Itgb2, Lrrc3, Cfap410, Icosl,
Rrp1, Pdxk, C2cd4c, Hcn2, Polrmt, Palm, Plppr3, Med16, ENSMUSG00000095023, Tmem259, ENSMUSG00000095615, Midn, Efna2, Ndufs7, ENSMUSG00000084658, Mex3d, Onecut3, Rexo1, Mknk2, Timm13, Gadd45b, ENSMUSG00000083808, Diras1, Gm16099, Eef2,
Tektip1, Smim44, Ncln, ENSMUSG00000076228, Gm16106, Gna11, Tle5, Tle6, Gm10778, Uqcc6, Tdg, Hcfc2, 1700028I16Rik, Gm38560, Chst11, Washc4, Appl2, Ric8b, Cry1, Pwp1, Rtcb, Timp3, 1810014B01Rik, Nup37, Parpbp,
Washc3, Dram1, Gas2l3, Actr6, Anks1b, Amdhd1, Ccdc38, Nr2c1, Plxnc1, Gm29684, Gm47708, ENSMUSG00000117008, Gm6859, Poc1b, Dusp6, Rlig1, Gm17028, Tmtc2, Gm15663, Pawr, E2f7, Nap1l1, Gm30262, ENSMUSG00000112430, Kcnmb4,
Kcnmb4os2, Cnot2, Gm31593, ENSMUSG00000112242, Frs2, ENSMUSG00000096357, Irak3, Llph, 1700006J14Rik, Lemd3, Wif1, Gm48435, Gns, Gm35696, Srgap1, Ppm1h, Mir8104, Mirlet7i, ENSMUSG00000112237, Lrig3, Marchf9, Agap2, Dtx3, F420014N23Rik, Kif5a,
Gli1, R3hdm2, Coxfa4l2, ENSMUSG00000086499, Lrp1, Zbtb39, Rbms2, Spryd4, Cnpy2, Coq10a, Smarcc2, Mir8105, Esyt1, Mir6917, Rps26, Tmem198b, Gdf11, Itga7, Eif4enif1, Patz1, Rnf185, 8430429K09Rik, Selenom, ENSMUSG00000084310, Rnf215,
Sf3a1, Ccdc157, Tbc1d10a, Mtmr3, Ap1b1, Gm25142, Kremen1, Znrf3, Polm, Pold2, Nudcd3, A730071L15Rik, Ddx56, Ogdh, Zmiz2, ENSMUSG00000086839, Purb, Nacad, Gm11992, Sun3, Grb10, Sec61g, Pno1, Dnaaf10, C1d,
Rab1a, Aftph, Otx1, Tmem17, ENSMUSG00000085803, Gm12055, ENSMUSG00000092626, Zrsr1, Commd1, Commd1b, ENSMUSG00000085665, Usp34, Rel, Fancl, Prorsd1, ENSMUSG00000085165, Rps27a, Clhc1, Eml6, Cimip6, Acyp2, Psme4, Chac2, Mpg, Fbxw11,
Gm12111, Spdl1, Pank3, Wwc1, Adra1b, Gm12153, Ublcp1, Rnf145, Ebf1, Gm37695, Cyfip2, Med7, Ifi47, ENSMUSG00000082116, Cnot6, Gfpt2, Rnf130, Gm26542, Rufy1, Clk4, Msantd5l, Hnrnpab, Rmnd5b, Sec24a, Jade2,
Gm12204, Tcf7, 9530068E07Rik, Zcchc10, ENSMUSG00000081098, Slc22a21, Fnip1, Tnip1, Galnt10, Cnot8, Gm12258, Zfp39, ENSMUSG00000086063, 2310033P09Rik, ENSMUSG00000072898, Zkscan17, 4933439C10Rik, Flcn, ENSMUSG00000087249, Nt5m, Rasd1, Rai1, Gid4, Atpaf2, Alkbh5,
Llgl1, Shmt1, B9d1, ENSMUSG00000060808, Akap10, Specc1, Trpv2, Lrrc75a, Mmgt2, Zfp287, Cox10, ENSMUSG00000087497, Hs3st3a1, Zkscan6, Stx8, Cfap52, Ntn1, Pik3r5, Rangrf, Ctc1, Aurkb, Tmem107, Vamp2, Aloxe3, Cntrob,
Trappc1, Kcnab3, Tmem88, Atp1b2, Fxr2, Senp3, Tnfsf13os, Zbtb4, Plscr3, Slc13a5, ENSMUSG00000086951, Smtnl2, Ankfy1, Hic1, Mir132, Mir212, 1700016P03Rik, Ovca2, Rpa1, Smyd4, Wdr81, Tlcd2, Slc43a2, Pitpna, Rflnb,
Tlcd3a, Dbil5, Gemin4, Nxn, Abr, Gosr1, Blmh, Slc6a4, Coro6, Git1, Myo18a, ENSMUSG00000064540, Snord4a, Rab34, Proca1, Supt6, Sdf2, Bltp2, Spag5, Sarm1, Vtn, Poldip2, Vma12, Ccnq, Lgals9,
Wsb1, ENSMUSG00000055072, Nf1, Mir193a, Atad5, Rnf135, Zfp207, Lig3, Gm11423, Rffl, Rad51d, Nle1, AA465934, Mmp28, Taf15, Tada2a, Znhit3, Tbx2, 2610027K06Rik, Pctp, Mmd, Utp18, Mbtd1, Cacna1g, Rsad1,
Acsf2, ENSMUSG00000089404, Ppp1r9b, Samd14, Pdk2, Fam117a, Gm11521, Nxph3, Zfp652, Zfp652os, Atp5mc1, ENSMUSG00000078706, Hoxb7, Hoxb5, Copz2, Mir152, Cdk5rap3, D030028A08Rik, Pnpo, Sp6, Gm11532, Scrn2, Mrpl45, Srcin1, Epop,
Cisd3, Cacnb1, Gm11629, Stac2, Med1, Cdk12, Stard3, 1700003D09Rik, Zpbp2, Ormdl3, Med24, Msl1, Rapgefl1, Krtap4-25, ENSMUSG00000086163, Hap1, Klhl10, Nt5c3b, Klhl11, Odad4, Cnp, Kcnh4, Stat5b, Stat5a, Stat3,
Naglu, Coasy, Retreg3, Tubg1, Cntnap1, Ccr10, Wnk4, Cntd1, Becn1, Psme3, Rnd2, ENSMUSG00000065820, ENSMUSG00000065251, ENSMUSG00000085594, Meox1, 4930417O22Rik, Mpp3, G6pc3, Hrob, Slc25a39, Fam171a2, ENSMUSG00000086283, Ccdc43, Gjc1, C1ql1,
Nmt1, Plcd3, Acbd4, Nsf, Itgb3, Mettl2, Tlk2, ENSMUSG00000099681, LOC115487808, Tanc2, Kcnh6, Dcaf7, Strada, Smarcd2, Ern1, Snord104, Gm22711, ENSMUSG00000105884, Cep95, Smurf2, ENSMUSG00000099125, Gm11715, Helz, ENSMUSG00000059706, Rgs9,
Gna13, Gm11696, Arsg, Slc16a6, Fam20a, Abca8b, Abca5, Slc39a11, Ttyh2, Cd300lb, Hid1, Mrpl58, Kctd2, Atp5pd, Mif4gd, Slc25a19, Llgl2, Galk1, Rnf157, Ubald2, Prpsap1, Mxra7, Mgat5b, Snhg20, Gm11729,
Gm11724, Timp2, Cbx2, Ccdc40, Tbc1d16, Gaa, Aatk, Cep131, Bahcc1, ENSMUSG00000085501, 0610009L18Rik, Oxld1, Ccdc137, Hgs, Arl16, Slc25a10, ENSMUSG00000086929, Mcrip1, Sirt7, Mir6936, Mafg, Pycr1, Cenpx, Lrrc45, Rac3,
Dcxr, Cybc1, Foxk2, Wdr45b, Gm11866, Qtgal, Dnmt3a, Efr3b, Adcy3, Ncoa1, Fkbp1b, Mfsd2b, Atad2b, 5033421B08Rik, Pum2, Wdr35, Ttc32, 1700022H16Rik, Ddx1, Lratd1, Lpin1, E2f6, Odc1, Gm48667, Asap2,
Iah1, Grhl1, Rrm2, Adi1, Trappc12, Sh3yl1, Acp1, Sypl1, 4933406C10Rik, Atxn7l1, F730043M19Rik, Tspan13, Crppa, ENSMUSG00000091007, Gm17056, Immp2l, Stxbp6, Foxg1, Gm43517, G2e3, Strn3, Ap4s1, Hectd1, Arhgap5, ENSMUSG00000064663,
1700031P21Rik, Npas3, ENSMUSG00000096206, Cfl2, ENSMUSG00000113209, Baz1a, Gm20403, Ppp2r3c, Prorp, Pax9, Mipol1, Prps1l3, Gemin2, Mia2, Prpf39, Fancm, Gm47870, Klhdc1, Vcpkmt, Sos2, L2hgdh, Dmac2l, Cdkl1, ENSMUSG00000020992, Atl1,
Map4k5, Sav1, Nin, Psma3, Dact1, Gpr135, Trmt5, Slc38a6, Prkch, Hif1a, Snapc1, Sertad4b-ps, Ppp2r5e, Sgpp1, Syne2, Zbtb1, Zbtb25, Sptb, Max, Gphn, Gm48226, Rad51b, ENSMUSG00000097729, Gm30025, Dcaf5,
Cox16, Map3k9, ENSMUSG00000113303, Sipa1l1, Dpf3, Rbm25, Riox1, Gm26571, Mideas, Gm47447, Syndig1l, Pgf, Eif2b2, Acyp1, Zc2hc1c, Nek9, Tmed10, Gm47819, Flvcr2, Tgfb3, Gm48008, Vash1, Ism2, Flrt2, Gm48015,
Galc, Gm47439, Spata7, Ptpn21, ENSMUSG00000113268, Ttc7b, Rps6ka5, Ccdc88c, Fbln5, Itpk1, Lyset, Moap1, Otub2, Ddx24, Ifi27, Ppp4r4, Dicer1, Clmn, Bdkrb2, Ak7, Hhipl1, Evl, Gm16596, Gm34667, Gm19605,
ENSMUSG00000113361, Mok, 4921507G05Rik, ENSMUSG00000097081, Trmt61a, Kif26a, Zbtb42, Cep170b, Clba1, Jag2, Nudt14, ENSMUSG00000097476, Brf1, 9230104M06Rik, Cdca7l, ENSMUSG00000096107, Asb13, Net1, Gm28155, Edaradd, Gpr137b-ps, Gpr137b, Nid1, Lyst, Psma2,
Mrpl32, AW209491, Gm48621, Cdk13, Epdr1, Zscan26, H2ac13, H2bc13, ENSMUSG00000105014, H4c11, H4c12, H2ac15, H2bc15, ENSMUSG00000105580, H2bc22, H2ac22, ENSMUSG00000106281, H4c9, Btn1a1, H3c7, H2bc8, H2ac8, ENSMUSG00000104771, ENSMUSG00000088030, Carmil1,
Sox4, Irf4, ENSMUSG00000085620, Foxf2, 1700018A04Rik, ENSMUSG00000098266, Gmds, ENSMUSG00000113965, Wrnip1, D930007J09Rik, Serpinb9b, Eci2, Gm48626, Cdyl, Fars2, Lyrm4, ENSMUSG00000114708, Txndc5, ENSMUSG00000114638, Tfap2a, Gcnt2, ENSMUSG00000114662, Smim13, Sirt5, Mcur1,
Gm33195, Dtnbp1, Gmpr, Kif13a, Dek, ENSMUSG00000114681, Id4, Ptpdc1, Fam120a, Card19, Bicd2, Tes3-ps, Iars1, Spin1, S1pr3, Secisbp2, Gadd45g, Syk, Auh, Msx2, Gm48623, Thoc3, Simc1, Higd2a, Nop16,
Uimc1, Zfp346, Mir6944, Caml, B230219D22Rik, Pcbd2, Fbxl21, Hnrnpa0, Idnk, Gm48295, Gkap1, Kif27, Golm1, Isca1, ENSMUSG00000089875, Gm48488, Slc35d2, Habp4, Cdc14b, 1810034E14Rik, Ctsl, Cdk20, ENSMUSG00000113696, Uqcrb, Ramacl,
Zfp58, Zfp729a, ENSMUSG00000114923, Srd5a1, Nsun2, Irx2, ENSMUSG00000093587, Clptm1l, Cep72, Exoc3, Pdcd6, Sdha, Ccdc127, Zfp72, Zfp825, Gm49763, Erap1, Gpr150, Nr2f1, Nr2f1os, Gm4211, Atg10, Ssbp2, Serinc5, Mtx3,
Gm47210, Lhfpl2, Scamp1, Wdr41, Poc5, Enc1, Btf3, Gm9828, Foxd1, Fcho2, Tnpo1, Map1b, Gm26559, Rad17, ENSMUSG00000052293, ENSMUSG00000078941, Cdk7, Kdg4, Ccnb1, Slc30a5, Mast4, Erbin, Trappc13, Trim23, Shld3,
Cwc27, Srek1ip1, Shisal2b, Dimt1, Kif2a, Ercc8, Ndufaf2, Elovl7, Pde4d, Gpbp1, Mier3, Il6st, Arl15, Ndufs4, Fst, Gm47040, Fgf10, ENSMUSG00000086709, Tmem267, 3110070M22Rik, Pxk, Kctd6, Ptprg, Atxn7, Thoc7,
Slc4a7, Ngly1, Oxsm, Rpl15, Nkiras1, Ube2e1, Ube2e2, Gm48781, Nid2, Gng2, Saysd1, Kcnk5, Nudt13, Dnajc9, Mrps16, Sec24c, Chchd1, ENSMUSG00000097577, Zswim8, Ndst2, Camk2g, Gm30108, Vcl, Ap3m1, Adk,
Vdac2, Comtd1, A430057M04Rik, Dlg5, Polr3a, Rps24, Gm26660, Mir3075, Zcchc24, Arf4, ENSMUSG00000090861, Appl1, Il17rd, Arhgef3, Ccdc66, Erc2, Selenok, Tkt, Prkcd, Rft1, Sfmbt1, Stimate, Glt8d1, Spcs1, Uqcc5,
Bap1, Phf7, Capn7, Sh3bp5, Ankrd28, Galnt15, Dph3, Oxnad1, Ogdhl, Mapk8, Glud1, Bmpr1a, Wapl, ENSMUSG00000115007, Ccser2, Cdhr1, Tspan14, Txndc16, Gpr137c, Ero1a, Styx, Fermt2, Gm15222, Gm48912, Cnih1,
Gm18811, Wdhd1, Socs4, Gm49150, Fbxo34, Ktn1, Gm41148, Gm35360, Ap5m1, Exoc5, Naa30, Klhl33, Pip4p1, Gm49342, Pnp, Rnase4, Ang, Zfp219, Gm49086, Gm49256, Chd8, Mettl3, Mmp14, ENSMUSG00000096030, Prmt5,
Cdh24, Gm17606, Ppp1r3e, Bcl2l2, Gm20521, Ngdn, Carmil3, Irf9, Rabggta, Dhrs1, Nop9, Ripk3, Cbln3, Khnyn, Mphosph8, Btf3-ps18, Pspc1, Zmym5, 2410022M11Rik, Zmym2, Eef1akmt1, 1700039M10Rik, Lats2, Gm49361, Ska3,
Mrpl57, Zdhhc20, Cdadc1, Mipep, Mipepos, Ebpl, Kcnrg, Fam124a, Ints6, Gata4, Xkr6, Kif13b, Zfp395, Gm48449, Esco2, Dock5, Egr3, Bin3, Dmtn, Itm2b, Lrrc63, Lcp1, Zc3h13, Cog3, Slc25a30,
Tsc22d1, Dnajc15, Akap11, Dgkh, Vwa8, Rgcc, Naa16, Kbtbd6, Pcdh9, Bora, Mzt1, Tbc1d4, Uchl3, Lmo7, ENSMUSG00000053821, Mycbp2, Ndfip2, Spry2, Mir17hg, Gpr180, Abcc4, Dzip1, Ipo5, ENSMUSG00000085133, Stk24,
Clybl, Zic5, Zic2, 2610035F20Rik, Ggact, 4930594M22Rik, Tmtc4, Ghr, Fbxo4, Oxct1, ENSMUSG00000087221, Gdnf, Lmbrd2, Skp2, Dnajc21, Rai14, 4930556M19Rik, ENSMUSG00000115151, Adamts12, Tars1, Zfr, ENSMUSG00000115607, Basp1, Gm5468, Retreg1,
Fbxl7, Otulin, Ropn1l, Gm49208, Snord123, Sema5a, Snhg18, Matn2, Stk3, Vps13b, Fbxo43, Spag1, Gm34150, Ankrd46, Ywhaz, Gm15940, Ncald, 2310043O21Rik, Atp6v1c1, Fzd6, ENSMUSG00000097875, Lrp12, Zfpm2, Gm49438, Eny2,
Nudcd1, Ebag9, Trps1, Mir1907, Eif3h, Med30, Ext1, Taf2, Mtbp, Mrpl13, Has2os, Zhx2, Zhx1, Gm29394, Fbxo32, Gm15943, Fam91a1, Rnf139, Gm49356, Ndufb9, Tatdn1, Mtss1, Gm7691, Efr3a, Phf20l1,
Ccn4, Chrac1, Ptk2, Gm49066, Ptp4a3, 4933427E11Rik, Jrk, Lynx1, Ly6e, Gm28069, Ly6g2, Top1mt, Gm9568, Gsdmd, Naprt, Eppk1, Mir6953, Exosc4, Gpaa1, Mroh1, Scx, Scrt1, Catsperq, Cpsf1, Vps28,
Commd5, ENSMUSG00000116413, Eif3d, Kctd17, C1qtnf6, Card10, Cdc42ep1, Lgals1, Ankrd54, Polr2f, 1700088E04Rik, Maff, Tmem184b, Kcnj4, Ddx17, Cby1, Fam227a, Gm49520, Josd1, Sun2, Gm16576, Dnal4, Cbx6, Npcd, Pdgfb,
Syngr1, Gm49512, Slc25a17, Zc3h7b, Pmm1, Snu13, Tnfrsf13c, Septin3, Naga, Ndufa6, Gm20324, Ttll1, Ttll12, Prr5, Phf21b, Nup50, 5031439G07Rik, Atxn10, Ppara, Ttc38, Tbc1d22a, Zbed4, ENSMUSG00000093394, Trabd, 1810021B22Rik,
Ppp6r2, Mapk8ip2, Alg10, Mir7648, Abcd2, Slc2a13, Yaf2, Prickle1, Pus7l, Irak4, Twf1, Slc38a2, Gm38144, Pced1b, Amigo2, Slc48a1, Vdr, Tmem106c, Pfkm, Senp1, ENSMUSG00000097150, Ccdc184, Kansl2, Ccnt1, ENSMUSG00000091050,
Rnd1, Fkbp11, Arf3, Wnt1, ENSMUSG00000097414, Dnajc22, Kcnh3, ENSMUSG00000095635, Nckap5l, Lima1, Gm49494, ENSMUSG00000116311, Atf1, Gm5475, Slc11a2, Smagp, Slc4a8, Fignl2, AU021063, Tamalin, A330009N23Rik, Nr4a1, Atg101, Tarbp2, Hotair,
ENSMUSG00000098572, Gm10830, Gm37322, Zfp263, ENSMUSG00000005983, Ift38, ENSMUSG00000103481, Trap1, Tfap4, Pam16, Vasn, Hmox2, Mgrn1, Nudt16l1, Gm16861, Anks3, Dnaaf8, Rogdi, Sec14l5, ENSMUSG00000096398, Alg1, ENSMUSG00000087168, Eef2kmt, Mettl22, Abat,
Usp7, Emp2, Dexi, Rmi2, Litaf, Rsl1d1, 2610020C07Rik, Mrtfb, Parn, Abcc1, Ube2v2, Top3b, Ppm1f, Ypel1, Ppil2, Rimbp3, Tmem191, Crkl, Aifm3, P2rx6, Lrrc74b, Septin5, Yeats2, Parl, Vwa5b2,
Gm49748, Fam131a, Polr2h, Gm16863, Magef1, 2510009E07Rik, Igf2bp2, Dnajb11, Tbccd1, Gm49514, Masp1, AU015336, P3h2, Cldn1, Il1rap, Ccdc50, Lrrc15, Atp13a3, Tmem44, ENSMUSG00000116946, Apod, Bdh1, Gm15743, Gm536, Dlg1,
Dynlt2b, Tfrc, Rubcn, Fyttd1, Lrch3, Ccdc14, Sec22a, Parp14, Parp9, Dtx3l, Kpna1, ENSMUSG00000086324, Fam162a, Mix23, Iqcb1, Eaf2, Rabl3, Gtf2e1, Lrrc58, Cd80, Poglut1, Igsf11, Gap43, Tigit, Zdhhc23,
Spice1, Boc, Mir3081, Rmp64, Ccdc80, Abhd10, Phldb2, Plcxd2, Cip2a, Dzip3, Bbx, Alcam, Mir5118, Zbtb11, ENSMUSG00000102101, Abi3bp, Tmem45a, Gm15839, Nit2, ENSMUSG00000097876, Tbc1d23, Cmss1, St3gal6, Cpox, Crybg3,
Pros1, Chmp2b, Cadm2, Rbm11, Nrip1, Cxadr, Btg3, Gm49604, D16Ertd472e, Mir155hg, Jam2, Adamts5, ENSMUSG00000055972, Gm49704, Scaf4, Hunk, Gm49727, Ifnar2, Il10rb, Ifngr2, Tmem50b, Dnajc28, Mrps6, Slc5a3, Gm49711,
Gm49961, Setd4, Cbr3, Dop1b, Ripply3, Bace2, C2cd2, Zbtb21, Scaf8, Gm21926, Gm34035, Zdhhc14, 3300005D01Rik, Snx9, Synj2, Tmem181a, Rnaset2b, Gm49721, Rnaset2a, Gm49673, Cep43, Acat3, Dll1, Fam120b, Pdcd2,
Prdm9, Chd1, Gm5165, Zfp160, Zfp54, Zfp51, Gm49691, Zfp52, 9330136K24Rik, Zfp983, ENSMUSG00000117070, Zfp213, Bicdl2, Cldn9, 9530082P21Rik, Prss22, Atp6v0c, Tbc1d24, Tedc2, Rnps1, D330041H03Rik, Eci1, Mlst8, Caskin1, Nherf2,
Syngr3, Tbl3, Hs3st6, Meiob, Telo2, ENSMUSG00000117577, Sox8, Cerox1, Mslnl, Msln, Ciao3, Antkmt, Metrn, Fbxl16, Gm16278, Pigq, Nme4, Pgap6, Mrpl28, Axin1, Arhgdig, Rgs11, Fam234a, Luc7l, Gm50274,
Kifc5b, Syngap1, Gm50295, Srsf3, Gm16196, Cdkn1a, ENSMUSG00000117050, BC004004, Ccdc167, ENSMUSG00000117434, Mdga1, Btbd9, Gm50240, Gm50455, Cbs, Sik1, Pdxk-ps, Notch3, Akap8l, Cyp4f39, Zfp763, ENSMUSG00000106106, Cd2ap, Pla2g7, 1700071M16Rik,
Clic5, ENSMUSG00000073394, Cdc5l, B230354K17Rik, Aars2, Slc29a1, Vegfa, Polr1c, Yipf3, Dlk2, Abcc10, Srf, Cul7, Ppp2r5d, Cnpy3, Pex39, Rpl7l1, Trerf1, Mrps10, AI661453, Cimip3, Ccnd3, Usp49, Tomm6, Tomm6os,
Tfeb, Kif6, Rftn1, Dazl, Tbc1d5, Satb1, ENSMUSG00000103753, ENSMUSG00000117045, Fsd1, Chaf1a, Plin4, Plin5, Dpp9, Micos13, Lonp1, Ranbp3, Rfx2, Mllt1, Gm49887, Crb3, Tnfsf9, Gm11110, Gm46575, Efna5, Fbxl17,
Man2a1, Ppp4r1, Ankrd12, Ddx11, Mtcl1, Gm49937, Rab12, Ptprm, Zbtb14, ENSMUSG00000117069, ENSMUSG00000073374, ENSMUSG00000097282, Emilin2, Smchd1, Spdya, Lbh, E330032C10Rik, Memo1, Spast, Gm31645, Birc6, Ttc27, Ltbp1, Fam98a, Eif2ak2,
Cebpz, Ndufaf7, Cdc42ep3, Gm17315, Hnrnpll, Sos1, Map4k3, ENSMUSG00000054957, Pkdcc, Mta3, ENSMUSG00000117446, Zfp36l2, Thada, Plekhh2, Lrpprc, Six3os1, ENSMUSG00000099332, Six3, Gm28528, Srbd1, Mcfd2, Gm30794, Ppp1r21, Cul2, Bambi,
Zeb1, ENSMUSG00000063087, ENSMUSG00000103138, Epc1, Mir1893, Gm28529, Mpp7, Fzd8, Ccny, Usp14, Greb1l, Abhd3, 4930563E18Rik, Gata6, Cables1, Mir1901, ENSMUSG00000097440, Gprasp3, Npc1, Lama3, Ttc39c, Gm50063, Cabyr, Impact, Zfp521
